Organism: Canis lupus familiaris
Source: Gene Ontology annotations
Aspect: biological process
Evidence codes: IBA biological aspect of ancestor; IEA electronic annotation

Genes annotated directly (6):
- OMA1 (OMA1 zinc metallopeptidase): involved in, IEA
- ATP23 (ATP23 metallopeptidase and ATP synthase assembly factor homolog): involved in, IBA; IEA
- STOML2 (stomatin like 2): involved in, IEA
- AFG3L2 (AFG3 like matrix AAA peptidase subunit 2): involved in, IBA; IEA
- YME1L1 (YME1 like 1 ATPase): involved in, IEA
- SPG7 (SPG7 matrix AAA peptidase subunit, paraplegin): involved in, IBA; IEA

GO term: mitochondrial protein processing
The peptide cleavage of mitochondrial proteins, including cleavage contributing to their import.
Identifier: GO:0034982
Parent terms: is a protein processing
